Organism: Bos taurus
Source: Gene Ontology annotations
Aspect: biological process
Evidence codes: IBA biological aspect of ancestor; ISS sequence or structural similarity

Genes annotated directly (3):
- RBBP7 (RB binding protein 7, chromatin remodeling factor): involved in, ISS
- HSBP1 (heat shock factor binding protein 1): involved in, IBA
- HSBP1L1 (heat shock factor binding protein 1 like 1): involved in, IBA

GO term: cellular heat acclimation
Any process that increases heat tolerance of a cell in response to high temperatures.
Identifier: GO:0070370
Synonyms: cellular thermotolerance
Parent terms: is a heat acclimation; is a cellular response to heat
